GRHL2 (grainyhead like transcription factor 2)
Homo sapiens, ChEA3 tissue library, retina

Content: genes co-expressed with the factor in samples of this tissue

Co-expressed genes (300):
EMX2, GCNT3, SHOX, CLEC7A, ATP10B, HP, CLEC2B, DGKG, HLA-DQB1, GGT6, ABO, PRKCH, SHE, C5AR1, SLC11A1, SERPINB11, LAIR1, NHSL2, MACC1, ADGRG2, BTNL9, FAM180B, TMPRSS11BNL, ABCC9, ADGRF1,
TAC4, ATAD3C, KCNJ5, ALPK1, ANKRD20A3P, TCAF2, ACP3, RP11-402K9.1, SIGLEC10, SLC2A5, HMGB1P17, FGD5, ABCA6, UGT1A1, DUX4, GLIPR1L2, RP5-1000K24.2, KCNE4, COL28A1, ITIH6, KIR3DX1, AC079248.1, AC004980.9, HLA-DPA1, LRRC74B,
CYP4F11, LPAL2, MMRN2, POTEC, SHC4, CTC-281F24.3, AL596220.1, ACSM2B, AL356289.1, RP11-74M13.4, TMPRSS13, NECTIN4-AS1, ANXA13, EPPIN, FAM153B, RPL3L, RP11-44F14.1, KIAA2012, ABCA9, CD84, NOS3, CYP4F8, ANKLE1, MTCO3P13, HYKK,
RHOH, LMNTD1, CTD-2521M24.4, ADGRD1, RP11-307A17.2, DNASE1L3, NLRP11, CD1A, AC079753.4, FFAR4, CFAP251, PKHD1L1, RP11-167N24.3, LRRC77P, MUCL3, C4orf36, MTCYBP16, TOPAZ1, ARL11, RP11-9J18.1, CPN2, GPR4, SCML4, PLA2G7, RP11-386I23.1,
ANKS4B, ADAM29, CCT6B, CTSS, VWA3B, HLA-F, UGT2B15, TRPM8, SKINT1L, ACSM5P1, OTOA, ST13P12, KIF6, MTND5P14, SLC35E3, ANKRD20A19P, PPIAL4G, OR11A1, CHST12, AL138479.3, USHBP1, CLEC1A, RGS13, NOS1, SHISAL2A,
CAPS, TNFRSF9, OR7A5, OLR1, C10orf53, POF1B, DYNAP, RP11-568K15.1, APELA, AL049794.1, MS4A10, CNR2, MTND5P3, TLR7, MCM9, SRARP, PLA2G4D, LPAR6, PTPRC, GLRA3, OFCC1, HTN3, TRGV8, MECOM, CPM,
B4GALT4, TAF1L, AC073065.3, MTND1P22, AC016712.1, CASP14, KLHL6, CD74, GPX6, MS4A2, ARHGAP15, CFTR, SLC19A3, RP11-44D5.1, SYCP1, MEFV, LHFPL5, FBXO24, REXO1L1P, GOLGA6L7, ITK, OLA1P3, WHAMMP2, BEST3, MTATP6P19,
GNRHR2, PAX1, SUCLG2P4, ADAMTS4, IKZF3, NAALADL2, CD226, XAF1, MROH7, NXNL2, HACD4, MUC16, COL6A5, RP11-169D4.4, ACKR2, ASB4, TPH2, RP11-15J10.8, MCOLN2, CYP2C9, CLEC4E, APOL4, PCDHA4, LDHAL6CP, HAVCR2,
GBP4, AP002962.1, IL36B, ZC3H12D, DIPK2B, IQCF3, MUC15, SLC38A6, GOLGA2P11, ATP5MGL, DAPK2, CORIN, MTND6P14, RP11-15G8.1, RP11-159F24.2, TECRL, IFIT2, SULT1B1, DPPA4, OR2T34, RP11-47I22.4, EFCAB5, TOGARAM2, PCDHB1, AGBL1,
TAT, TBC1D8B, SPATA6L, RP11-526A4.1, PPP5D1P, ADGRF2P, P2RY13, RPS4XP5, SLC9A4, OR7E94P, CCDC122, SPP2, ADCY4, TNFRSF1B, DNAH3, OR1C1, TMC2, NANOG, LINC02898, AL354828.1, LRRC37A5P, WFDC11, CFAP54, CYP46A1, ACSM2A,
C16orf54, GRAMD4P3, PLA2G2D, BP-21201H5.1, TTC34, ICAM2, KLF8, LST1, TPRXL, FAM221A, C1orf210, ERG, CRYBB2P1, RP11-368M16.3, SPC25, KCNJ15, MX2, SULT2A1, C6, MTND5P32, EFCAB11, MGAT4C, PIK3C2G, MTCO2P12, IDO2,
HTN1, CCL5, MOSPD2, SMR3B, FCRL5, YWHAQP5, HELB, ANKRD20A8P, SEL1L2, PDE11A, CYB5R4, CTLA4, MYO1F, MOBP, FBXO15, SLFN12L, RP11-749H20.3, FCGR2B, CFAP69, RP11-153M7.3, C2orf81, HNRNPA1P54, AC083899.1, ACADSB, MARCKSL1P2
